# Calcifediol

Organism: Homo sapiens
Source: DSigDB
Evidence: PubChem bioassay activity

Targets (2):
- AR (androgen receptor): Potency 26.6032 uM; Ratio Potency (uM) 26.8325 uM; AR Potency (uM) 28.7255 uM
- GMNN (geminin DNA replication inhibitor): Potency 10.5931 uM
